# lactate transmembrane transport

Organism: Drosophila melanogaster
Source: Gene Ontology annotations
Aspect: biological process
Evidence codes: IEA electronic annotation

The process in which lactate is transported across a membrane. Lactate is 2-hydroxypropanoate, CH3-CHOH-COOH; L(+)-lactate is formed by anaerobic glycolysis in animal tissues, and DL-lactate is found in sour milk, molasses and certain fruit juices.

Genes annotated directly (1):
- CG8051 (uncharacterized protein): involved in, IEA

Identifier: GO:0035873
Synonyms: lactate membrane transport
Parent terms: is a lactate transport; is a carboxylic acid transmembrane transport
